Organism: Homo sapiens
Source: Harmonizome dataset GO Biological Process Annotations 2023
Set type: biological process
Association: gene-biological process associations from curated gene annotations
Measurement: association by literature curation

Genes (68):
- WNT3A (Wnt family member 3A)
- TNF (tumor necrosis factor)
- HMGB2 (high mobility group box 2)
- ZNF335 (zinc finger protein 335)
- SERPINF1 (serpin family F member 1)
- FXR1 (FMR1 autosomal homolog 1)
- HES5 (hes family bHLH transcription factor 5)
- CCL11 (C-C motif chemokine ligand 11)
- S100A10 (S100 calcium binding protein A10)
- GPRASP3 (G protein-coupled receptor associated sorting protein family member 3)
- RASSF10 (Ras association domain family member 10)
- DOCK7 (dedicator of cytokinesis 7)
- CX3CL1 (C-X3-C motif chemokine ligand 1)
- LEF1 (lymphoid enhancer binding factor 1)
- FAIM (Fas apoptotic inhibitory molecule)
- ASCL1 (achaete-scute family bHLH transcription factor 1)
- RGS14 (regulator of G protein signaling 14)
- ANXA2 (annexin A2)
- CTNNB1 (catenin beta 1)
- LIG4 (DNA ligase 4)
- NUMB (NUMB endocytic adaptor protein)
- PAX6 (paired box 6)
- HES3 (hes family bHLH transcription factor 3)
- WNT3 (Wnt family member 3)
- REST (RE1 silencing transcription factor)
- TGM2 (transglutaminase 2)
- NAP1L1 (nucleosome assembly protein 1 like 1)
- PER2 (period circadian regulator 2)
- GPER1 (G protein-coupled estrogen receptor 1)
- NUMBL (NUMB like endocytic adaptor protein)
- HLTF (helicase like transcription factor)
- SNW1 (SNW domain containing 1)
- WNT7A (Wnt family member 7A)
- APLP2 (amyloid beta precursor like protein 2)
- HEY2 (hes related family bHLH transcription factor with YRPW motif 2)
- HES1 (hes family bHLH transcription factor 1)
- ASCL2 (achaete-scute family bHLH transcription factor 2)
- NF2 (NF2, moesin-ezrin-radixin like (MERLIN) tumor suppressor)
- SPEN (spen family transcriptional repressor)
- CX3CR1 (C-X3-C motif chemokine receptor 1)
- MBD1 (methyl-CpG binding domain protein 1)
- HES2 (hes family bHLH transcription factor 2)
- BHLHE41 (basic helix-loop-helix family member e41)
- IL1B (interleukin 1 beta)
- OPRM1 (opioid receptor mu 1)
- YTHDF2 (YTH N6-methyladenosine RNA binding protein F2)
- BMAL1 (basic helix-loop-helix ARNT like 1)
- HES6 (hes family bHLH transcription factor 6)
- LRP2 (LDL receptor related protein 2)
- HEY1 (hes related family bHLH transcription factor with YRPW motif 1)
- PRUNE1 (prune exopolyphosphatase 1)
- YAP1 (Yes1 associated transcriptional regulator)
- TRIM32 (tripartite motif containing 32)
- SORL1 (sortilin related receptor 1)
- DLL1 (delta like canonical Notch ligand 1)
- IL6 (interleukin 6)
- MME (membrane metalloendopeptidase)
- KHDC3L (KH domain containing 3 like, subcortical maternal complex member)
- BHLHE40 (basic helix-loop-helix family member e40)
- HELT (helt bHLH transcription factor)
- DYNLT1 (dynein light chain Tctex-type 1)
- NOTCH1 (notch receptor 1)
- HOOK3 (hook microtubule tethering protein 3)
- HEYL (hes related family bHLH transcription factor with YRPW motif like)
- B2M (beta-2-microglobulin)
- HES7 (hes family bHLH transcription factor 7)
- SOX11 (SRY-box transcription factor 11)
- IFNG (interferon gamma)

Set: regulation of neurogenesis
Any process that modulates the frequency, rate or extent of neurogenesis, the origin and formation of neurons. (Gene Ontology, GO_0050767)
Link: http://amigo.geneontology.org/amigo/term/GO_0050767
